Organism: Rattus norvegicus
Source: Alliance of Genome Resources disease annotations
Evidence codes: IEA electronic annotation

Associated genes (13):
- Bcl2l1 (Bcl2-like 1): implicated via orthology, IEA based on BCL2L1 (Hsa)
- Eng (endoglin): marker via orthology, IEA based on ENG (Hsa)
- Etv6 (ETS variant transcription factor 6): implicated via orthology, IEA based on ETV6 (Hsa)
- Fcgr2a (Fc gamma receptor 2A): implicated via orthology, IEA based on FCGR2A (Hsa)
- Fcgr2al1 (Fc gamma receptor 2A like 1): implicated via orthology, IEA based on FCGR2A (Hsa)
- Fcgr2b (Fc gamma receptor 2B): implicated via orthology, IEA based on FCGR2B (Hsa)
- Fcgr3a (Fc gamma receptor 3A): implicated via orthology, IEA based on FCGR3A (Hsa)
- Gsr (glutathione-disulfide reductase): marker via orthology, IEA based on GSR (Hsa)
- Gstm1 (glutathione S-transferase mu 1): implicated via orthology, IEA based on GSTM1 (Hsa)
- Gstm2 (glutathione S-transferase mu 2): implicated via orthology, IEA based on GSTM1 (Hsa)
- Gstp1 (glutathione S-transferase pi 1): implicated via orthology, IEA based on GSTP1 (Hsa)
- Gstt1 (glutathione S-transferase theta 1): implicated via orthology, IEA based on GSTT1 (Hsa)
- Tal1 (TAL bHLH transcription factor 1, erythroid differentiation factor): implicated via orthology, IEA based on Tal1 (Mmu)

Further genes annotated to more specific terms (198):
Nbn, Abcb1a, F13a1, Hlf, Bcl11a, Dpyd, Ttc12, Nat2, Cdkn2a, Cyp2b15, Abo3, Tgif2, Nat1, Akr1c3l1, RT1-B, Tnfsf13, Mtr, Irf4, Bax-ps2, Zeb2, Cyp3a9, Snrpe, Cyp2d4, Notch1, Rpl5,
Jak3, Btk, Fas, Cdkn2b, Abcb1b, Akr1c19, Il1b, Gfi1b, Ephx1, Tfpi, Il1a, Rpl10-ps14, Flt3, Cyp2d2, Ikzf1, Akr1c14, Stat5b, Tm9sf2, Csf3, LOC103691092, Lyl1, Cntn2, Akr1c1, Nras, Pon1,
Dkc1, Abcg3, Ctcf, Gpx1, Mir21, Ptpn22, Tlx1, Hmga1, Cxcr4, Kdm3b, F3, Dot1l, Abo2, RT1-Bb, Cyp2b3, Dnmt3a, Notch3, Nos3, Ercc1, Pdgfra, Aicda, Cbl, Nup98, Cyp2b2, Tes,
Ercc2, Mtrr, Akr1c12l1, Lmo2, Bax, Tal2, Pecam1, H1f2, Tpmt, Xrcc1, Cyp2d3, Ezh2, Rps15-ps2, Ifng, Ms4a1, Cd40, Tcl1a, Cyba, Bcl2, Tyms, Abcg2, Hmga2, Cyp2b1, Snrpepl2, Meis1,
Abcg3l4, Abcg3l2, Myc, Nup214, Cd79b, Cd163, Ctla4, Il1rn, Akr1c13, Foxp3, Icam1, Hdac1, Il10, Tnf, Rpl11, Gnas, Kmt2a, Abo, Cd80, Stat5a, Tgif1, Cspg4, Cd46, Abl1, Phf6,
Dnmt3b, Tesl2, Cyp2b14, Cast, Cyp3a2, Mir155, Meis3, Crebbp, Tnfrsf10b, Kdm2b, Hdac4, Tp53, Gh1, Mthfr, Pten, Tef, Hdac2, Cd86, Gpi, Thbd, Kdm6a, Hk1, Ccnd1, Cyp1a1, RT1-Ba,
Pax5, Tcn2, Apoe, Hfe, Pramef12, Ror1, Snrpel1, Ccdc50, Il6, Gnb1, Nqo1, Card11, Cyp3a23-3a1, Ak3, Jak1, Brd2, Dntt, Tesl, Tsr1, Cd274, Dbp, Pramex1, Il5, Bcr, Rps15,
Akr1c3, Mefv, Kras, Cd40lg, Fga, Tesl1, Dhfr, Cd46l1, Rpl10, Abcc2, Cyp2b21, Nat3, Cyp2b12, Meis2, Stat3, Cd68, Cfb, Rpl10l, Cyp2d5, Tert, Itpa, Myb, Hdac1l

Disease: lymphoid leukemia
A leukemia that has material basis in a B-cell or T-cell lineage involving primarily the bone marrow and the peripheral blood.
Identifier: DOID:1037
Synonyms: lymphoblastic leukaemia; lymphocytic leukaemia; lymphocytic leukemia; lymphocytic leukemias; lymphoid leukemias
Parent terms: is a lymphoma; is a leukemia
Child terms with annotated genes: aggressive NK-cell leukemia (2); prolymphocytic leukemia (1); chronic lymphocytic leukemia (21); acute leukemia (197)
